Organism: Homo sapiens
Source: Harmonizome dataset HPO Gene-Disease Associations
Set type: phenotype
Association: gene-phenotype associations by mapping disease genes to disease phenotypes
Measurement: association by data aggregation

Genes (103):
ABCA5, ACP5, AMER1, ANO5, ANTXR1, APC, ATP6V0A2, BCOR, CCBE1, CCDC8, CHD7, CHST3, CLCN7, CTSK, CUL7, CYP27B1, DHCR7, DLX3, DSP, EDA, EDA2R, EHMT1, ERCC6, ERCC8, EVC,
EVC2, FAM20A, FAM20C, FAT4, FGD1, FGF10, FGF3, FGFR1, FGFR2, FGFR3, FLNA, GCM2, GDF5, GHR, GJA1, GJB2, GJB6, GLI3, GNAS, HDAC8, HOXD13, IDS, IKBKG, IL11RA, INSR,
JUP, KAT6B, KCNJ2, KCTD1, KRT17, LIG4, LMNA, MKS1, MMP2, MSX1, NAA10, NFIX, NIPBL, NSD1, NSUN2, OBSL1, OCRL, PDE4D, PIK3R1, PORCN, PRKAR1A, PTCH1, PTH1R, PTHLH, RAB23,
RAD21, RECQL4, ROR2, RPS6KA3, RUNX2, SEC23A, SEMA3E, SH3PXD2B, SLC29A3, SLC39A13, SMARCB1, SMC1A, SMC3, SNX10, SP7, STAT3, SUOX, TCIRG1, TGFB1, THRA, TNFSF11, TP63, TRPS1, UBR1, VDR,
WNT5A, ZEB2, ZMPSTE24

Gene set: abnormality of dental eruption
An abnormality of tooth eruption. (Human Phenotype Ontology, HP_0006292)
Link: http://compbio.charite.de/hpoweb/showterm?id=HP:0006292
